Disease: pulmonary neuroendocrine tumor
Species: Drosophila melanogaster
Database: Alliance of Genome Resources disease annotations
Identifier: DOID:5410
Parent terms: is a lung cancer
Evidence codes: IEA electronic annotation

Associated genes (2):
- RNaseX25 (Ribonuclease X25): marker via orthology, IEA based on RNASET2 (Hsa)
- SC35 (SR family splicing factor SC35): marker via orthology, IEA based on SRSF2 (Hsa)
